Phenotype: humpback
Species: Caenorhabditis elegans
Database: WormBase phenotype annotations
Description: A body elongation defect in which embryos develop abnormally bulged dorsal surfaces.
Identifier: WBPhenotype:0002608
Synonyms: Hmp
Parent terms: is a body elongation defective; is a embryonic morphology variant

Genes whose perturbation gives this phenotype (1):
- hmp-2 (Armadillo/beta-catenin-like repeat protein;Beta-catenin-like protein hmp-2): (RNAi) WBPaper00060038
